# CEP76

Organism: Homo sapiens
Source: Harmonizome dataset Pathway Commons Protein-Protein Interactions
Set type: interacting protein
Association: protein-protein associations from low-throughput or high-throughput protein-protein interaction data
Measurement: association by data aggregation

centrosomal protein 76kDa. This gene encodes a centrosomal protein which regulates centriole amplification by limiting centriole duplication to once per cell cycle. Alternative splicing results in multiple transcript variants. [provided by RefSeq, Dec 2012] (NCBI Entrez Gene Database, 79959)

Genes (124):
- ABR (ABR activator of RhoGEF and GTPase)
- ACTR1A (actin related protein 1A)
- AJUBA (ajuba LIM protein)
- ALPG (alkaline phosphatase, germ cell)
- ALPP (alkaline phosphatase, placental)
- AMOT (angiomotin)
- ANPEP (alanyl aminopeptidase, membrane)
- AURKA (aurora kinase A)
- CALU (calumenin)
- CAMK2D (calcium/calmodulin dependent protein kinase II delta)
- CCNK (cyclin K)
- CCP110 (centriolar coiled-coil protein 110)
- CDK11A (cyclin dependent kinase 11A)
- CDK11B (cyclin dependent kinase 11B)
- CEP290 (centrosomal protein 290)
- CEP55 (centrosomal protein 55)
- CEP97 (centrosomal protein 97)
- CIAO2B (cytosolic iron-sulfur assembly component 2B)
- COIL (coilin)
- CORO1C (coronin 1C)
- CSNK2A1 (casein kinase 2 alpha 1)
- DCAF7 (DDB1 and CUL4 associated factor 7)
- DCTD (dCMP deaminase)
- DCTN1 (dynactin subunit 1)
- DCTN4 (dynactin subunit 4)
- DCUN1D1 (defective in cullin neddylation 1 domain containing 1)
- DSC1 (desmocollin 1)
- DSG1 (desmoglein 1)
- EEF1A2 (eukaryotic translation elongation factor 1 alpha 2)
- F7 (coagulation factor VII)
- FAM90A1 (family with sequence similarity 90 member A1)
- FOLR1 (folate receptor alpha)
- GFAP (glial fibrillary acidic protein)
- GIGYF2 (GRB10 interacting GYF protein 2)
- GNAI1 (G protein subunit alpha i1)
- GNAI2 (G protein subunit alpha i2)
- GNAI3 (G protein subunit alpha i3)
- GNB1 (G protein subunit beta 1)
- GNB2 (G protein subunit beta 2)
- GRWD1 (glutamate rich WD repeat containing 1)
- HNRNPH1 (heterogeneous nuclear ribonucleoprotein H1)
- HNRNPU (heterogeneous nuclear ribonucleoprotein U)
- HPCAL1 (hippocalcin like 1)
- HRNR (hornerin)
- HSP90AA1 (heat shock protein 90 alpha family class A member 1)
- HSP90AB1 (heat shock protein 90 alpha family class B member 1)
- HSPA1B (heat shock protein family A (Hsp70) member 1B)
- HSPA2 (heat shock protein family A (Hsp70) member 2)
- HSPA5 (heat shock protein family A (Hsp70) member 5)
- HSPA9 (heat shock protein family A (Hsp70) member 9)
- IQGAP1 (IQ motif containing GTPase activating protein 1)
- IRS4 (insulin receptor substrate 4)
- KIAA1143 (KIAA1143)
- KIF24 (kinesin family member 24)
- KIFBP (kinesin family binding protein)
- LRPPRC (leucine rich pentatricopeptide repeat containing)
- MAGEA11 (MAGE family member A11)
- MOGS (mannosyl-oligosaccharide glucosidase)
- MRPS11 (mitochondrial ribosomal protein S11)
- MRPS16 (mitochondrial ribosomal protein S16)
- MRPS23 (mitochondrial ribosomal protein S23)
- MRPS25 (mitochondrial ribosomal protein S25)
- MRPS26 (mitochondrial ribosomal protein S26)
- MRPS27 (mitochondrial ribosomal protein S27)
- MRPS7 (mitochondrial ribosomal protein S7)
- MYL6B (myosin light chain 6B)
- NDUFAF3 (NADH:ubiquinone oxidoreductase complex assembly factor 3)
- NEURL4 (neuralized E3 ubiquitin protein ligase 4)
- PAICS (phosphoribosylaminoimidazole carboxylase and phosphoribosylaminoimidazolesuccinocarboxamide synthase)
- PPFIBP1 (PPFIB scaffold protein 1)
- PPP3CA (protein phosphatase 3 catalytic subunit alpha)
- PPP3CB (protein phosphatase 3 catalytic subunit beta)
- PRPF19 (pre-mRNA processing factor 19)
- PRRC2C (proline rich coiled-coil 2C)
- RAD23A (RAD23 nucleotide excision repair protein A)
- RAI14 (retinoic acid induced 14)
- RAVER1 (ribonucleoprotein, PTB binding 1)
- RBBP4 (RB binding protein 4, chromatin remodeling factor)
- RCN1 (reticulocalbin 1)
- RCN2 (reticulocalbin 2)
- RFC2 (replication factor C subunit 2)
- RPL10L (ribosomal protein L10 like)
- RPL17 (ribosomal protein L17)
- RPL21 (ribosomal protein L21)
- RPL22 (ribosomal protein L22)
- RPL23 (ribosomal protein L23)
- RPL23A (ribosomal protein L23a)
- RPL24 (ribosomal protein L24)
- RPL26 (ribosomal protein L26)
- RPL30 (ribosomal protein L30)
- RPL31 (ribosomal protein L31)
- RPL38 (ribosomal protein L38)
- RPS11 (ribosomal protein S11)
- RPS14 (ribosomal protein S14)
- RPS15 (ribosomal protein S15)
- RPS15A (ribosomal protein S15a)
- RPS16 (ribosomal protein S16)
- RPS17 (ribosomal protein S17)
- RPS23 (ribosomal protein S23)
- RPS25 (ribosomal protein S25)
- RPS3A (ribosomal protein S3A)
- RPS4X (ribosomal protein S4 X-linked)
- RPS7 (ribosomal protein S7)
- RPS9 (ribosomal protein S9)
- S100A4 (S100 calcium binding protein A4)
- SALL2 (spalt like transcription factor 2)
- SMARCE1 (SWI/SNF related BAF chromatin remodeling complex subunit E1)
- SNRPD3 (small nuclear ribonucleoprotein D3 polypeptide)
- SPTAN1 (spectrin alpha, non-erythrocytic 1)
- SUPT6H (SPT6 homolog, histone chaperone and transcription elongation factor)
- TCERG1 (transcription elongation regulator 1)
- THRA (thyroid hormone receptor alpha)
- TRMT10C (tRNA methyltransferase 10C, mitochondrial RNase P subunit)
- TSPOAP1 (TSPO associated protein 1)
- TUBA1B (tubulin alpha 1b)
- TUBA4A (tubulin alpha 4a)
- TUBB (tubulin beta class I)
- TUBB2A (tubulin beta 2A class IIa)
- TUBB4B (tubulin beta 4B class IVb)
- UBB (ubiquitin B)
- UBC (ubiquitin C)
- UQCRB (ubiquinol-cytochrome c reductase binding protein)
- YBX3 (Y-box binding protein 3)
- ZNF804B (zinc finger protein 804B)

Link: http://www.ncbi.nlm.nih.gov/gene/79959
